Organism: Homo sapiens
Source: Harmonizome dataset GWASdb SNP-Disease Associations
Set type: disease
Association: gene-disease associations by manual GWAS curation
Measurement: genetic association by data aggregation from genome-wide association and other genetic association studies

Genes (61):
- MST1 (macrophage stimulating 1)
- GPR35 (G protein-coupled receptor 35)
- TCF4 (transcription factor 4)
- GAS7 (growth arrest specific 7)
- IL2RA (interleukin 2 receptor subunit alpha)
- HDAC7 (histone deacetylase 7)
- PLXNA4 (plexin A4)
- PTPRU (protein tyrosine phosphatase receptor type U)
- MAGI2 (membrane associated guanylate kinase, WW and PDZ domain containing 2)
- VPS26B (VPS26 retromer complex component B)
- BSPRY (B-box and SPRY domain containing)
- KIRREL3 (kirre like nephrin family adhesion molecule 3)
- TNFSF13B (TNF superfamily member 13b)
- TENM4 (teneurin transmembrane protein 4)
- STK35 (serine/threonine kinase 35)
- ACAD9 (acyl-CoA dehydrogenase family member 9)
- ERC1 (ELKS/RAB6-interacting/CAST family member 1)
- TNFRSF11B (TNF receptor superfamily member 11b)
- AJAP1 (adherens junctions associated protein 1)
- MTUS2 (microtubule associated scaffold protein 2)
- PDE1A (phosphodiesterase 1A)
- ZPR1 (ZPR1 zinc finger)
- GLDC (glycine decarboxylase)
- LY9 (lymphocyte antigen 9)
- THSD7A (thrombospondin type 1 domain containing 7A)
- KDM4C (lysine demethylase 4C)
- PEX14 (peroxisomal biogenesis factor 14)
- TSC1 (TSC complex subunit 1)
- KLHL29 (kelch like family member 29)
- LRFN2 (leucine rich repeat and fibronectin type III domain containing 2)
- HIBADH (3-hydroxyisobutyrate dehydrogenase)
- AGBL4 (AGBL carboxypeptidase 4)
- CNTN4 (contactin 4)
- PKHD1L1 (PKHD1 like 1)
- GPC6 (glypican 6)
- LYZL2 (lysozyme like 2)
- ONECUT1 (one cut homeobox 1)
- AK8 (adenylate kinase 8)
- GRID1 (glutamate ionotropic receptor delta type subunit 1)
- ASTN2 (astrotactin 2)
- TTBK1 (tau tubulin kinase 1)
- CEP85 (centrosomal protein 85)
- GALNT18 (polypeptide N-acetylgalactosaminyltransferase 18)
- SDCCAG8 (SHH signaling and ciliogenesis regulator SDCCAG8)
- LMX1B (LIM homeobox transcription factor 1 beta)
- LIPK (lipase family member K)
- ELL (elongation factor for RNA polymerase II)
- CRTAC1 (cartilage acidic protein 1)
- DLGAP2 (DLG associated protein 2)
- ABCC8 (ATP binding cassette subfamily C member 8)
- RBFOX1 (RNA binding fox-1 homolog 1)
- PPFIA2 (PPFI scaffold protein A2)
- CSMD1 (CUB and Sushi multiple domains 1)
- PLPPR1 (phospholipid phosphatase related 1)
- FBXL13 (F-box and leucine rich repeat protein 13)
- HIP1 (huntingtin interacting protein 1)
- FGF14 (fibroblast growth factor 14)
- PTPN13 (protein tyrosine phosphatase non-receptor type 13)
- CSMD2 (CUB and Sushi multiple domains 2)
- ADAM17 (ADAM metallopeptidase domain 17)
- LANCL2 (LanC like glutathione S-transferase 2)

Set: sclerosing cholangitis
Link: http://jjwanglab.org/gwasdb/gwasdb2/gwasdb2/go_trait/DOID:14268
